embryonic cerebral cortex
Homo sapiens, Harmonizome dataset TISSUES Text-mining Tissue Protein Expression Evidence Scores

Set type: tissue
Association: protein-tissue associations from automated text-mining of biomedical literature
Measurement: association by text-mining

Genes (74):
RND2, NEUROG2, SORCS3, DCHS1, EMX1, SORCS2, TBR1, RND3, DCX, UNC5D, TLL1, FAT4, PLXNB2, NES, ASCL1, PLXNA4, SEMA6A, SELENOW, PAX6, LDB1, PALS1, TLE1, CSPG4, EMX2, NFASC,
SDC3, ITM2B, DYNLT1, MAZ, ARHGAP35, LHX2, GPC1, FABP7, FXN, NONO, DLG4, EOMES, MCF2, GLI3, SDC4, EPHB3, RAP2B, RAB1B, SAR1A, EPHA4, ARF3, DLX5, NGF, EFNB2, L1CAM,
ELAVL3, MAP2, XRCC6, SMO, RDX, GJB2, SEMA3A, BDNF, HPSE, TGFBR1, MSN, NRG3, EDNRB, HMGA2, SLC1A3, POU3F3, SYP, VCAN, SDC2, NEUROD1, TSHR, EZR, PSEN1, GFAP
